# negative regulation of protein localization to cell surface

Organism: Sus scrofa
Source: Gene Ontology annotations
Aspect: biological process
Evidence codes: IBA biological aspect of ancestor; IEA electronic annotation

Any process that stops, prevents, or reduces the frequency, rate or extent of protein localization to the cell surface.

Genes annotated directly (1):
- GOPC (golgi associated PDZ and coiled-coil motif containing): involved in, IBA; IEA

Genes annotated directly: involved in, IEA (5):
NEDD4L ARF6 LEPROT COMMD1 SNX33

Identifier: GO:2000009
Synonyms: negative regulation of protein localisation at cell surface; negative regulation of protein localization at cell surface
Parent terms: is a negative regulation of protein localization; is a regulation of protein localization to cell surface
Regulates: negatively regulates protein localization to cell surface
